Organism: Homo sapiens
Source: miEAA, MNDR precursor

microRNAs (1):
hsa-mir-146a

microRNA set: Mycobacterium avium complex disease
